Holt-Oram syndrome
Homo sapiens, Rat Genome Database disease ontology annotations

A syndrome characterized by congenital anomalies located in heart and located in upper limb.

Identifier: DOID:0060468
Synonyms: atriodigital dysplasia; Atrio-Digital Syndrome; Cardiac-Limb Syndrome; Cervico-Oculo-Acoustic Syndrome; CervicoOculoAcoustic Syndrome; Heart-hand syndrome
Parent terms: is a autosomal dominant disease; is a congenital heart disease; is a atrial heart septal defect; is a syndrome; is a Congenital Upper Extremity Deformities; is a Multiple Abnormalities; is a Lower Extremity Deformities, Congenital
Evidence codes: EXP inferred from experiment; IAGP association of genotype and phenotype; ISO sequence orthology; ISS sequence or structural similarity

Genes annotated directly (3):
- SALL4 (spalt like transcription factor 4): EXP from CTD PMID:30067223; IAGP PMID:12843316
- TBX5 (T-box transcription factor 5): EXP from CTD PMID:15735645; IAGP from ClinVar; IAGP from OMIM; 19 more
- TGFB2 (transforming growth factor beta 2): IAGP from ClinVar PMID:25741868
